Organism: Homo sapiens
Source: miEAA, miRTarBase mature

microRNAs (12):
- hsa-miR-3133
- hsa-miR-27b-3p
- hsa-miR-4766-5p
- hsa-miR-128-3p
- hsa-miR-4511
- hsa-miR-4775
- hsa-miR-622
- hsa-miR-216a-3p
- hsa-miR-3681-3p
- hsa-miR-513a-5p
- hsa-miR-664a-3p
- hsa-miR-27a-3p

microRNA set: KRTAP13-2
